Organism: Drosophila melanogaster
Source: FlyBase phenotype annotations (phenotypic class, or the anatomical structure affected)

Genes whose perturbation gives this phenotype (2):
- Ance-3 (Ance-3): Ance-3<3> PMID:37283550
- Galphaq (G protein alpha subunit q): Gαq<1370> (somatic clone) PMID:18448651

Phenotype: adult olfactory receptor neuron Or59b
Adult olfactory receptor neuron (ORN) that expresses Or59b (Benton et al., 2025). Its dendrite transduces signals from antennal basiconic sensillum ab2 and it responds to acetates and ketones (Benton et al., 2025). Its axon innervates antennal lobe glomerulus DM4, bilaterally (Benton et al., 2025). It develops from an Nba precursor (Benton et al., 2025). There are around 20-30 of these cells on each side (Benton et al., 2025).
Identifier: FBbt:00067003
Synonyms: adult ORN Or59b; odorant receptor neuron Or59b; ORN (Or59b); ORN ab2A; ORN_DM4
Parent terms: is a antennal olfactory receptor neuron of basiconic sensillum; is a bilateral antennal lobe receptor neuron
